Disease: primary hyperoxaluria
Species: Homo sapiens
Database: Rat Genome Database disease ontology annotations
Description: A carbohydrate metabolic disorder characterized by impaired glyoxylate metabolism resulting in accumulation of oxalate throughout the body typically manifesting as kidney and bladder stones.
Identifier: DOID:2977
Synonyms: primary hyperoxalurias; primary oxalosis; primary oxaluria; primary oxalurias
Parent terms: is a carbohydrate metabolic disorder; is a Hyperoxaluria
Child terms with annotated genes: primary hyperoxaluria type 1 (2); primary hyperoxaluria type 2 (1); primary hyperoxaluria type 3 (1)
Evidence codes: IAGP association of genotype and phenotype; ISS sequence or structural similarity

Genes annotated directly (4):
- MOCOS (molybdenum cofactor sulfurase): IAGP from ClinVar PMID:25741868
- HOGA1 (4-hydroxy-2-oxoglutarate aldolase 1): ISS from MouseDO
- GRHPR (glyoxylate and hydroxypyruvate reductase): IAGP PMID:10484776
- AGXT (alanine--glyoxylate aminotransferase): IAGP from ClinVar; IAGP from ClinVar PMID:10541294; IAGP from ClinVar PMID:10862087; 4 more

Further genes annotated to more specific terms (1):
- GPT (glutamic--pyruvic transaminase)
